Organism: Homo sapiens
Source: Enrichr library Rare Diseases GeneRIF ARCHS4 Predictions
Set type: genes associated with a disease
Resource: https://www.ncbi.nlm.nih.gov/gene/about-generif

Genes (200):
SEC24C ABCD1 CTDSP1 RER1 IL27 TMED9 RPS6KA4 PBX2 P4HB TFE3 BAX SLC39A7 LAMP1 IFIT2 TLN1 NUCB1 ERF RAB35 ISY1-RAB43 CLCF1 TPD52L2 TRAF1 TNFAIP2 EIF4H MOV10
LAP3 GANAB KHNYN EIF3B SBNO2 DUSP5 GNB2 SND1 CHMP4B SDF4 HAPLN3 HELZ2 FAM120A CERS2 ZNFX1 PPP6R1 CAPZB AP5B1 SHFL TMEM214 SRPRA U2AF2 GAK RIPK1 OAS1
TM9SF4 GBP1 GCN1 TGFB1 S100A11 CMPK2 CDC37 NINJ1 UPF1 TGOLN2 DTX3L HDLBP PARP12 WDR1 SKIC2 STAT6 IRF7 UBE2Z SQOR ACOD1 HIRA SEPTIN9 MED15 ELF4 RAB1B
CMTR1 CD274 DHX58 KDELR2 ANXA11 ZYX PTBP1 NEURL3 ICAM1 TAP1 STAT5A SLAMF7 ANAPC2 UNC93B1 ZDHHC5 PTPN1 NECTIN2 ADAR SAMD9 NFKB1 EHD4 IFIT3 VASP GNAI2 IL15RA
SEC61A1 MX2 RNF19B ISG15 POR BET1L ATP13A1 USP18 TRIM25 MOGS FURIN PPIB RPN1 TICAM1 FLII EHD1 B4GALT5 PNPLA6 TNIP1 HLA-A PIEZO1 SLC4A2 NOP9 ESYT1 MYH9
TAGLN2 RAB5C SLC39A14 BATF2 OAS2 ACIN1 CCAR2 ELL LY6E BAK1 BCL3 PML EIF4G1 SMG5 ABCC1 GRINA PARP14 CANT1 ACTR3 GRN LRRC59 PES1 ZC3H12A IFIT1 DIAPH1
SPSB1 EPSTI1 PARP10 SUPT6H ADORA2A IL1RN COPG1 SZRD1 NADK AKT1 PIM3 CHPF2 PXN OAS3 GRAMD1A PPP1R18 LRP10 TMEM63B APH1A OGFR EML3 LILRB2 KLF16 SMARCD2 DCAF15
TRPC4AP TRIP10 RRBP1 PDIA4 MAPKAPK2 NFKB2 MX1 XAB2 IFIH1 CCDC71 CALR SOCS1 PDIA3 OASL SECTM1 PI4K2B IFI35 RELB STAT1 LASP1 MGAT1 SURF4 MSN CXCL11 SART1

Gene set: Yellow fever
